Gene list: TDH1
Species: Saccharomyces cerevisiae
Database: YeastEnrichr library PPI Hubs BioGRID 2018
Set type: interaction partners of the named gene

Genes (55):
ACF2 AHC2 BUD3 CCP1 CMR1 COX20 CPR7 DHH1 FAT1 FIP1 GCN5 GIS2 GTT2 HRD1 HSP82 ILV1 IMD4 IXR1 KAR2 MIC60 MLP2 MMS22 NAB2 ORC1 PAM1
PAT1 PRP19 PUF3 RIE1 RLP7 RPC82 RPM2 RPN1 RPN11 RPT5 RVB1 SAM50 SAN1 SGF29 SLX4 SPT20 SPT8 SSB2 SSC1 SUP35 SUS1 TAF5 TAF6 TAF9 TDH2
TDH3 TIF4631 UBC UTH1 YEL023C
